# melanocyte adhesion (GO:0097326)

Organism: Homo sapiens
Source: miEAA, GO Annotations indirect mature

microRNAs (25):
hsa-miR-4305, hsa-miR-549a-3p, hsa-miR-1262, hsa-miR-4701-3p, hsa-miR-193b-3p, hsa-miR-218-5p, hsa-miR-4504, hsa-miR-4490, hsa-miR-335-5p, hsa-miR-181c-5p, hsa-miR-34a-5p, hsa-miR-8063, hsa-miR-4774-5p, hsa-miR-20a-5p, hsa-miR-517-5p, hsa-miR-6736-5p, hsa-miR-137-3p, hsa-miR-146b-5p, hsa-miR-5684, hsa-miR-222-3p, hsa-miR-221-3p, hsa-miR-19a-3p, hsa-miR-199b-5p, hsa-miR-4524b-3p, hsa-miR-186-5p
